Organism: Homo sapiens
Source: Enrichr library Orphanet Augmented 2021
Set type: genes associated with a disease
Resource: http://www.orphadata.org/

Genes (101):
- ABCC8 (ATP binding cassette subfamily C member 8)
- ABCG4 (ATP binding cassette subfamily G member 4)
- ACTL6B (actin like 6B)
- ACVR2B (activin A receptor type 2B)
- ADAM11 (ADAM metallopeptidase domain 11)
- APLP1 (amyloid beta precursor like protein 1)
- ASPNAT (aspartate N-acetyltransferase)
- ATP4A (ATPase H+/K+ transporting subunit alpha)
- BRSK2 (BR serine/threonine kinase 2)
- BSN (bassoon presynaptic cytomatrix protein)
- CABP1 (calcium binding protein 1)
- CACNA1B (calcium voltage-gated channel subunit alpha1 B)
- CACNA1G (calcium voltage-gated channel subunit alpha1 G)
- CAMKV (CaM kinase like vesicle associated)
- CAMSAP3 (calmodulin regulated spectrin associated protein family member 3)
- CASKIN1 (CASK interacting protein 1)
- CCDC92B (coiled-coil domain containing 92B)
- CCKBR (cholecystokinin B receptor)
- CCNF (cyclin F)
- CDH22 (cadherin 22)
- CELF5 (CUGBP Elav-like family member 5)
- CELSR3 (cadherin EGF LAG seven-pass G-type receptor 3)
- CHD5 (chromodomain helicase DNA binding protein 5)
- CHRNA4 (cholinergic receptor nicotinic alpha 4 subunit)
- COL20A1 (collagen type XX alpha 1 chain)
- CRHR1 (corticotropin releasing hormone receptor 1)
- DLL3 (delta like canonical Notch ligand 3)
- DPF1 (double PHD fingers 1)
- DPYSL5 (dihydropyrimidinase like 5)
- EIF4E1B (eukaryotic translation initiation factor 4E family member 1B)
- EMX1 (empty spiracles homeobox 1)
- ENTREP2 (endosomal transmembrane epsin interactor 2)
- EPHA8 (EPH receptor A8)
- FAM171A2 (family with sequence similarity 171 member A2)
- FBN3 (fibrillin 3)
- GFY (golgi associated olfactory signaling regulator)
- GNG13 (G protein subunit gamma 13)
- GPR179 (G protein-coupled receptor 179)
- GRIN1 (glutamate ionotropic receptor NMDA type subunit 1)
- GRM4 (glutamate metabotropic receptor 4)
- GSTM3P1 (glutathione S-transferase mu 3 pseudogene 1)
- HCN4 (hyperpolarization activated cyclic nucleotide gated potassium channel 4)
- HRH3 (histamine receptor H3)
- IGDCC3 (immunoglobulin superfamily DCC subclass member 3)
- IRS4 (insulin receptor substrate 4)
- JPH3 (junctophilin 3)
- KCNC1 (potassium voltage-gated channel subfamily C member 1)
- KCNK9 (potassium two pore domain channel subfamily K member 9)
- KCNN1 (potassium calcium-activated channel subfamily N member 1)
- KCNQ2 (potassium voltage-gated channel subfamily Q member 2)
- KIF1A (kinesin family member 1A)
- KIF5A (kinesin family member 5A)
- LIN28B (lin-28 RNA binding posttranscriptional regulator B)
- LINGO1 (leucine rich repeat and Ig domain containing 1)
- MAPK8IP2 (mitogen-activated protein kinase 8 interacting protein 2)
- MAST1 (microtubule associated serine/threonine kinase 1)
- MSI1 (musashi RNA binding protein 1)
- MYT1 (myelin transcription factor 1)
- NCAN (neurocan)
- NOL4 (nucleolar protein 4)
- OGDHL (oxoglutarate dehydrogenase L)
- OTOG (otogelin)
- P2RX2 (purinergic receptor P2X 2)
- PDIA2 (protein disulfide isomerase family A member 2)
- PHF21B (PHD finger protein 21B)
- PLK5 (polo like kinase 5 (inactive))
- PPFIA3 (PPFI scaffold protein A3)
- PRKCG (protein kinase C gamma)
- PRR35 (proline rich 35)
- RAB26 (RAB26, member RAS oncogene family)
- RASGEF1C (RasGEF domain family member 1C)
- RCOR2 (REST corepressor 2)
- REEP2 (receptor accessory protein 2)
- RHBDL3 (rhomboid like 3)
- RIMS4 (regulating synaptic membrane exocytosis 4)
- RPRML (reprimo like)
- SCRT1 (scratch family transcriptional repressor 1)
- SELENOV (selenoprotein V)
- SEPTIN3 (septin 3)
- SH2D5 (SH2 domain containing 5)
- SLC12A5 (solute carrier family 12 member 5)
- SLC30A3 (solute carrier family 30 member 3)
- SLC8A2 (solute carrier family 8 member A2)
- SMIM45 (small integral membrane protein 45)
- SNCB (synuclein beta)
- SPTBN4 (spectrin beta, non-erythrocytic 4)
- SRRM3 (serine/arginine repetitive matrix 3)
- STXBP5L (syntaxin binding protein 5L)
- SULT4A1 (sulfotransferase family 4A member 1)
- SYNGR3 (synaptogyrin 3)
- SYT3 (synaptotagmin 3)
- TMEM145 (transmembrane protein 145)
- TMEM151B (transmembrane protein 151B)
- TMEM179 (transmembrane protein 179)
- TUBB2B (tubulin beta 2B class IIb)
- UNC13A (unc-13 homolog A)
- VWA5B2 (von Willebrand factor A domain containing 5B2)
- ZDHHC22 (zDHHC palmitoyltransferase 22)
- ZIC2 (Zic family zinc finger 2)
- ZIC3 (Zic family zinc finger 3)
- ZIC5 (Zic family zinc finger 5)

Set: Familial gastric type 1 neuroendocrine tumor ORPHA:464756
